# HOXC8 (homeobox C8)

Organism: Homo sapiens
Source: ChEA3 tissue library, colon
Content: genes co-expressed with the factor in samples of this tissue

Co-expressed genes (300):
SCRN1, SIGMAR1, ATIC, DHX33, CENPO, TPX2, FOXM1, SLC35B4, TOMM34, ASPNAT, SMARCD1, POM121C, EN2, FBXO17, HPRT1, RP11-834C11.12, ETV5, NONO, TUBA1B, MCM7, APEX2, SUV39H1, USP14, LARP1, POM121,
KIF4A, HOXC5, AURKA, FOXL2, FTSJ1, CDK4, WNT6, IRX5, MAP7D2, PIMREG, FOXRED2, ASIC1, EIF5A, DDIAS, CCT7, PAICS, NPM1, MRGBP, AURKB, CKAP2L, PA2G4, ADRA2C, EIF5A2, SLC25A24P2, PIGW,
TFDP1, YWHAE, WASF1, TCOF1, ESPL1, HOXC9, RBP1, GAD1, PASD1, GLI3, ENTR1, UTP4, TYMS, CDCA5, GTSE1, PRR18, BNIP3P11, UPF3B, IRAK1, CAD, CST9, STRA6, MOSPD1, GMPS, KPNA2,
SLC1A3, MAPRE1, PPM1G, IFNL3P1, NOP2, AC087762.1, CKAP2, PSMD11, CUL4B, DNAJC2, POLE3, ETV4, ISM1, SKA3, PRPS1, AHCY, MBTPS2, KPNA3, NMNAT2, RCN1, MYBL2, YWHAG, TUBB, SSRP1, POLD1,
PUS7, LAS1L, NAT14, PNO1, SSB, PSME3, KPNB1, RAD23B, QSOX2, CHAMP1, PLK1, SMARCA1, TAF9B, TRIP13, YWHAQ, WDR62, FAM171B, MZT1, ANKRD13B, PDAP1, PRMT1, SEPHS1, RUMY4, RAD54L, PPME1,
KRT74, SRM, YTHDF1, HOXC6, E2F1, MCM6, RAD51AP1, JADE3, SMC1A, CDC20, SLC48A1, PSMD5, CDC6, DUXAP2, RASL10B, CDCA8, CDC25C, CCT5, BOD1, C1GALT1C1L, ARHGAP11A, ERVMER34-1, TEAD4, ZBTB12, CCT4,
PRPF8, FBL, TIMELESS, LOXL4, GEMIN4, JPH3, CSTF2, BCL2L1, WDR5, NUCLEOLIN, SMC4, STIP1, GNL3LP1, KIF23, TACC3, SNRPB, TBXT, CNOT6, LIMS1, CDK2, NEMP1, LIMS4, ODAD4, POP7, CEP55,
INCENP, TROAP, GANAB, PHF19, STXBP1, GTF3C4, BCORL1, EIF5B, CSE1L, USP39, ZDHHC9, HMMR, CBX1, COPS3, HNRNPA3, CENPA, CDR2L, GDF1, CALHM3, KRT23, IPO5, RINT1, PLXNA1, TEAD1, SCARB1,
LRRN4, GAL, ENO1, SAE1, GJA3, EFTUD2, SENP1, TAF6, NCAPD2, DDX1, MCM2, FANCG, KIF18B, VBP1, LDHB, PATL1, UTP14A, UBA1, HMGB1, AGBL5, HNRNPUL1, TSLIG3A, HNRNPA1, RFXAP, CTNNAL1,
COL9A3, PABIR2, CTD-2318O12.1, FXR1, HUWE1, NCAPH, DIAPH3, MRTO4, NIFK, PDRG1, GRIK4, RP11-564D11.3, BUB1, XPO7, PELP1, CCNB1, HOXC13, TOMM40, UBA2, LIMK1, SMCO2, KHSRP, PPP5C, EEF1A2, PERM1,
CRYGN, AC004967.7, NTF4, PFAS, ZMYM3, CKAP5, ELAVL1, NSMF, SMPD4, EME1, LSM14A, WASF3, NUP188, CHST13, RUVBL2, MAD2L1, DLX1, KIFC1, POMGNT2, RP11-551L14.7, MRPS36P5, HOXC11, PSAT1, PGBD1, SLC7A1,
DBIL5P, MRPS2, RPA1, TEDC2, EIF4G1, HOXB8, TUBG1, KNSTRN, WWC1, TPD52L2, EIF4H, KHDRBS1, SHCBP1, MRPL58, FGF3, RFC4, TENM3, LDLRAD3, WDR53, HJURP, BTG4, PSMB7, FUBP3, ERCC2, UHRF1
